Organism: Saccharomyces cerevisiae S288C
Source: Alliance of Genome Resources disease annotations
Evidence codes: IEA electronic annotation

Associated genes (1):
- CYS3 (cystathionine gamma-lyase CYS3): implicated via orthology, IEA based on CTH (Hsa), Cth (Mmu)

Disease: cystathioninuria
An amino acid metabolic disorder that is characterized by elevated plasma and urinary cystathionine levels that has material basis in autosomal recessive inheritance of homozygous or compound heterozygous mutation in the gene encoding cystathionine gamma-lyase (CTH) on chromosome 1p31.
Identifier: DOID:0090142
Synonyms: cystathionase deficiency; cystathione gamma-lyase deficiency syndrome; gamma-cystathionase deficiency
Parent terms: is a autosomal recessive disease; is a amino acid metabolic disorder; is a hyperhomocysteinemia
